microRNA set: regulation of dendritic cell differentiation (GO:2001198)
Species: Mus musculus
Database: miEAA, GO Annotations mature

microRNAs (1):
mmu-miR-223-3p
